Organism: Homo sapiens
Source: ChEA3 tissue library, lymphatic
Content: genes co-expressed with the factor in samples of this tissue

Co-expressed genes (300):
HOXA9, SPAAR, HOXA7, DNMBP, RP11-1223D19.2, EPB41L4A, CSNK2A3, SNAPC1, HOXA3, CDK2AP1, RP4-777O23.3, EIF2B2, OBI1, RP11-322E11.6, TUBA1A, KIAA1191, RCN1P2, SELENON, DNAAF4, CLDN34, RCN1, HOXB7, FAM27E2, AC108938.5, SRD5A3,
KIAA1614, MYL6B, L3MBTL3, CT62, MEI4, AC006116.20, CERS6, GPAA1P2, ANKRD40, RP11-218E15.1, RP11-1223D19.1, MTHFD1L, SMURF2, ZNF629, CSNK2A1, LARP6, SVIL2P, CTNNBIP1, RP11-611O2.3, LMLN, RP11-815J4.6, RP11-360D2.1, RIPOR1, FAM187A, ST3GAL6,
DIPK1B, TUBA1B, SPTLC1P1, RAI2, PPFIA1, MLIP, ITGA6, RP11-81A22.5, RP11-423H2.1, EPB41L5, RP11-123K3.4, IFT70B, UBE2Q2, LINC03124, RP11-475I24.9, NR2E3, PRSS3, PCBP2, REP15, AC027612.6, CBY1, SMIM26, ZBED3, BBOF1, ZBTB45P1,
TTC36, BMS1P3, OR5BA1P, DRC11, FDPS, EIF4ENIF1, CD99P1, RPL23AP53, CWC15, CSNK1G1, CSPG4P11, WASHC2FP, MRPS31P4, RP11-574E24.3, SUGT1P1, ATP2C2, BMS1, PHF24, NBPF1, WEE2, KIZ, SMURF2P1, ZRANB1, ZMYM4, FIGNL2,
RP1-302G2.5, TMOD3, RP11-195F19.5, RNASE11, FABP5P7, PPP1R2, ARMH4, HDGFL1, AC092835.2, HOXA4, AC005779.2, PCBP2P1, CTD-2547E10.6, CTD-2313N18.7, ZNF512, CCDC179, CH17-478G19.2, PINK1, TSSK1B, MTRF1L, CDIPTOSP, RP11-885B4.2, IFT70A, UBE2Q2P16, RP3-511B24.5,
FOXK2, MRPL46, FADD, FGF14, PPP1R2B, PGBD4P3, RP4-533D7.3, DEFB109B, RP11-128B16.5, RP11-407P15.1, RP11-303G3.6, CATSPERZ, RP11-643G16.4, RP11-402G3.5, BEND7, RIOX1, ENPP7P1, RP11-192I24.1, SLC25A51, RP1-172N19.1, MIPEPP3, SMIM2, LRRC77P, RP11-206L10.8, AC002519.6,
H2BC1, AL450992.6, FUT4, C20orf204, RP11-249L12.1, LIAT1, PGAM2, GNB4, HSFY2, SYNJ2BP-COX16, TCF7L2, TRPC5OS, TRIM26BP, RP11-343C2.9, POFUT1, RP11-508N22.9, BMS1P7, AC007228.8, HMGB3P20, ERCC4, RP11-111F5.5, CEP164P1, RP11-69A21.2, CCDC86, GS1-259H13.13,
VPS11, CTB-161M19.2, AC130709.1, CTTNBP2NL, FAM238A, ZNF205, ADAM6, LRRC7, UBE2Q2P11, CXorf51B, FBXW8, AAMDC, RP11-343C2.7, NUPR2, PRIM2, EHBP1, TRGV1, HCG22, MYCN, RP11-96C23.11, AC096579.13, WASHC2EP, RP5-937E21.8, FAM236A, RP11-346J10.2,
ZFTA, TNFAIP1, RP11-392E22.5, RP13-33H18.1, E2F4, GALNT11, ATE1OSP, DPY19L4, UBE2Q2P1, RP11-382B18.5, CCDC150P1, ULK4P2, AC009120.3, TPTE, SCAMP1, TDH, SSUH2, FAM86DP, SEPTIN2, RP11-402G3.3, TUBA3C, LMO7, SMURF1, CST13P, RP11-262H14.11,
RP11-505K9.4, RP11-73B2.6, GS1-600G8.4, ZNF518A, MRPL35P3, ANOS2P, TRIL, FGF11, DEFB109D, PFN1P4, NBPF5P, RPL7P42, OR7E126P, C16orf82, AC131097.4, RP11-6B6.3, ARMCX3, RNY4P13, PARGP1, PRRG1, CFAP99, ANKRD18CP, HDX, RP3-465N24.5, ALX3,
ALG1L2, ERMAP, POLDIP2, ESRRAP2, CASP8AP2, AC016582.2, RP11-84A14.6, PARG, KDM4A, AC007875.2, AC068279.3, RFX4, CTD-2666L21.1, GPR79P, SPDYE18, PDZK1P1, PDXDC1, OR7E47P, FAM91A3P, ANTXRL, RP11-15H20.8, STRIP1, DCP1A, PLA2G15, HOXA10,
XX-FW81066F1.2, ADAM7, GNRHR, RP4-614O4.11, RP11-141C7.5, INCA1, CAVIN2, NBDY, BMS1P2, FGD5, GCSHP5, KRTAP5-2, TRIOBP, RP11-141C7.2, RASA4DP, MFAP3L, RP11-690I21.3, RP3-461F17.3, RP11-204M4.2, PFN1P3, HCG27, ACBD3, BMS1P4, RP11-795F19.5, CSPG4P5

Transcription factor: SMAD1 (SMAD family member 1)
